GO term: deadenylation-dependent decapping of nuclear-transcribed mRNA
Species: Aspergillus nidulans FGSC A4
Database: Gene Ontology annotations
Description: Cleavage of the 5'-cap of a nuclear mRNA triggered by shortening of the poly(A) tail to below a minimum functional length.
Identifier: GO:0000290
Synonyms: deadenylation-dependent decapping of nuclear mRNA; deadenylylation-dependent decapping
Parent terms: is a nuclear-transcribed mRNA catabolic process; is a mRNA methylguanosine-cap decapping; part of nuclear-transcribed mRNA catabolic process, deadenylation-dependent decay
Aspect: biological process
Evidence codes: IBA biological aspect of ancestor; IEA electronic annotation

Genes annotated directly (3):
- ANIA_07492 (putative mRNA decapping hydrolase): involved in, IBA; IEA
- ANIA_10010 (decapping enzyme complex catalytic subunit DCP2): involved in, IBA; IEA
- ANIA_02751 (protein pat1): involved in, IBA; IEA

Genes annotated directly: involved in, IEA (4):
- ANIA_00767 (putative small nuclear ribonucleoprotein (LSM7))
- ANIA_07746 (protein dcp1)
- ANIA_10719 (U4/U6-U5 snRNP complex subunit LSM6)
- LSM4
